Organism: Mus musculus
Source: miEAA, GO Annotations indirect mature

microRNAs (39):
mmu-miR-103-3p, mmu-miR-1192, mmu-miR-1195, mmu-miR-128-3p, mmu-miR-137-3p, mmu-miR-149-5p, mmu-miR-15a-5p, mmu-miR-17-5p, mmu-miR-181a-5p, mmu-miR-201-5p, mmu-miR-223-3p, mmu-miR-24-3p, mmu-miR-26a-5p, mmu-miR-297a-5p, mmu-miR-298-5p, mmu-miR-29a-3p, mmu-miR-301b-3p, mmu-miR-3059-5p, mmu-miR-3065-5p, mmu-miR-3079-3p, mmu-miR-3089-5p, mmu-miR-338-3p, mmu-miR-344g-3p, mmu-miR-34b-5p, mmu-miR-425-5p,
mmu-miR-466h-5p, mmu-miR-466j, mmu-miR-466m-5p, mmu-miR-466n-5p, mmu-miR-483-5p, mmu-miR-495-3p, mmu-miR-496a-3p, mmu-miR-541-5p, mmu-miR-546, mmu-miR-669m-5p, mmu-miR-709, mmu-miR-758-3p, mmu-miR-7b-5p, mmu-miR-9-5p

microRNA set: negative regulation of protein import into nucleus (GO:0042308)
